Compound: NBI 31772
Species: Homo sapiens
Database: Probes & Drugs

Targets (6):
- IGFBP1 (insulin like growth factor binding protein 1): biochemical pActivity 8.29
- IGFBP2 (insulin like growth factor binding protein 2): biochemical pActivity 8.68
- IGFBP3 (insulin like growth factor binding protein 3): biochemical pActivity 8.25
- IGFBP4 (insulin like growth factor binding protein 4): biochemical pActivity 8.98
- IGFBP5 (insulin like growth factor binding protein 5): biochemical pActivity 8.26
- IGFBP6 (insulin like growth factor binding protein 6): biochemical pActivity 7.63
